GO term: metal ion binding
Species: Candida dubliniensis CD36
Database: Gene Ontology annotations
Description: Binding to a metal ion.
Identifier: GO:0046872
Synonyms: metal binding
Parent terms: is a cation binding
Child terms with annotated genes: magnesium ion binding (41); calcium ion binding (12); alkali metal ion binding (1); transition metal ion binding (245)
Aspect: molecular function
Evidence codes: IEA electronic annotation

Genes annotated directly: enables, IEA (51):
MAS1, HEM2, CD36_82680, QCR2, CD36_17910, AXL1, CD36_52610, CD36_81440, CD36_20850, SOD1, SOD3, EXO1, AFP99, CD36_61780, CCS1, CD36_73330, CD36_81770, CCC2, CD36_82370, YTH1, PEP7, MAS2, CRP1, RAD16, ZSF1,
GLO1, CD36_16540, VPS27, CD36_51480, HIS4, CD36_10580, CD36_54830, CD36_15260, SOD6, CD36_28450, CD36_81730, STE23, CD36_54160, CD36_04720, SOD4, CYM1, CD36_34910, FAB1, SOD5, AGE2, CD36_50310, CAR1, TRY2, SOD2, CD36_85970,
CD36_13140

Further genes annotated to more specific terms (289):
CD36_11000, CD36_83200, ZCF13, ARG81, ZCF20, ZCF16, LYS144, CD36_16350, FBA1, CD36_51780, CD36_28950, WAR1, RAD5, CD36_44320, PUT3, CD36_60390, CD36_21350, CD36_00030, ADH1, CD36_29310, DCP2, RPC11, CD36_46700, CD36_40380, BRG1,
ZCF25, ADH2, ZCF19, ZCF18, CD36_28370, CD36_52560, MLC1, SUR2, IDH2, ILV2, CD36_46330, PEX2, CD36_28480, GAT1, AXL2, ZCF4, CYP52A5, ZCF21, CD36_83250, CD36_18160, CD36_21520, CD36_81030, ISN1, ADH5, ASG1,
FRS1, UBA1, LYS5, CD36_72540, CD36_16820, CD36_31960, CD36_00400, PDC12, ERG3, APN1, CD36_28780, MRR1, ALK6, CTA4, UME7, CD36_15640, MRR2, ERG251, CD36_03710, MNS1, ZCF35, YFH1, CD36_23560, ZCF8, ZCF22,
CWT1, AHR1, UBR1, HRT1, ECM14, SFU1, DAL81, IDP2, OFD1, CD36_73520, CYR1, CD36_52470, CD36_41710, CD36_64540, TAC1, SCS7, CD36_50570, PEX12, ZCF2, CD36_30790, UPC2, CD36_71190, ZCF3, CD36_24180, CD36_29690,
FGR17, DIT2, CD36_17080, CD36_71500, HQD2, FCA1, ZFU2, CTA7, IDP1, CD36_33310, CD36_15560, CD36_44030, ZCF38, ZCF14, LEU2, ZCF39, UGA33, ALK8, CD36_81500, CD36_02310, PPT2, CD36_04380, CD36_26640, CD36_46510, PRS5,
CD36_08170, CD36_29600, CDG1, ZCF1, CD36_08190, CAT8, PGM2, CD36_34070, STB5, CD36_10150, SUC1, RGT1, GAL4, ZCF24, ECM22, CD36_60410, ERG25, ZCF32, CD36_42960, CD36_83570, LEU3, END3, SEF2, CD36_01350, CD36_40350,
GZF3, IDH1, THI6, CD36_16110, SEF1, ZCF31, GIS2, WOR2, ADA2, FPG1, CD36_34000, NAM7, CD36_21470, LYS142, CD36_17360, CD36_01700, ZNC1, CD36_87400, ROB1, GAL7, CD36_13280, ZCF23, CD36_21300, REI1, ALK2,
ASH1, AMO1, CD36_32790, LAP41, CD36_41280, GLN3, CD36_23130, CD36_17460, HIS1, AMO2, UME6, CD36_09220, CD36_86080, CD36_64950, ZCF27, ALK3-A, CD36_50290, ZCF5, CD36_42830, CD36_22490, AFG3, AGM1, ZCF15, CD36_43770, CD36_17070,
CD36_27380, CD36_60400, ZCF11, DUT1, THG1, UGA3, NTH1, CD36_16700, FDH3, LAP4, PMI1, CD36_71010, CD36_41560, CD36_84750, CD36_50060, ZCF9, FGR27, SEC24, ZCF29, RPA12, CD36_16690, XYL2, UGA32, LYS14, CD36_52680,
CUP2, NCE103, CD36_63760, CD36_27840, CD36_20690, LYS12, ZCF26, CD36_74020, MRE11, GLT1, KEM1, FAS2, SAM4, CDC19, ZPR1, ENO1, ERG5, MMS21, ARO80, HAL9, PAN1, CD36_28230, CD36_87150, ZCF17, CTF1,
CZF1, CD36_53820, SEC23, CD36_60380, APE2, TEA1, CD36_42640, CD36_28600, PDC11, ERG11, CD36_18550, ADAEC, CD36_08900, CD36_82060, ZCF10, PRS1, CD36_81180, SIZ1, ZCF30, CD36_54250, CD36_82950, POL2, CKS1, IFE2, DBF4,
MET6, CD36_35415, CD36_62710, RNH1, IPP1, ARG83, FET33, LYS143, LKH1, MAC1, SUT1, FCR1, IFE1, CD36_16360
